# asparagine-tRNA ligase activity

Organism: Gallus gallus
Source: Gene Ontology annotations
Aspect: molecular function
Evidence codes: IBA biological aspect of ancestor; IEA electronic annotation

Catalysis of the reaction: L-asparagine + ATP + tRNA(Asn) = AMP + Asn-tRNA(Asn) + diphosphate + 2 H+.

Genes annotated directly (2):
- NARS (asparaginyl-tRNA synthetase): enables, IEA; IBA
- NARS2 (asparaginyl-tRNA synthetase 2, mitochondrial (putative)): enables, IEA; IBA

Identifier: GO:0004816
Synonyms: asparaginyl-tRNA synthetase activity
Parent terms: is a aminoacyl-tRNA ligase activity
